Organism: Mus musculus
Source: miEAA, miRWalk GO mature

microRNAs (3):
mmu-miR-19b-3p, mmu-miR-30e-5p, mmu-miR-340-5p

microRNA set: GO0060999 positive regulation of dendritic spine development
